ZNF311 (zinc finger protein 311)
Homo sapiens, ChEA3 tissue library, cervix

Content: genes co-expressed with the factor in samples of this tissue

Co-expressed genes (300):
PEX12 RHOQP1 ZKSCAN8P1 MCTS2 PDSS1P2 LNP1 RFESD C9orf43 WDR88 ZBED8 RPS3AP2 HASPIN RP11-173M1.5 EPB42 RUMY1 ZKSCAN4 C2orf42 FBXO47 RFC4 PPP1R1B DCLRE1A MIS12 TMPOP2 CEP44 RAG2
SMG8 POTEH CTB-52I2.4 RP11-480D4.4 ANKRD31 MEMO1P4 TSSK4 RP5-1047A19.6 GCFC2 ACSM6 TIGD2 DYNLT2 AP001187.11 DPP8 SMCO3 EXTL2 DUS4L HELQ AC005517.3 UBE2FP3 ST7L PDCD2 TPI1P2 RMP64 MARCHF10
VPS33B CREB3L4 MARS2 RAD1 RPL7P17 ZNF239 PIGW ATP6V0A4 XPOT RP11-505K9.3 GEMIN8 METTL23 DBIL5P OR7A5 CEBPG MLH3 ZBED8L GDF9 PALB2 DNAJC9 UNC50 RPS20P35 PIGV C5orf34 STK16
CPA2 ADAM24P HSPA8P19 H4C15 GPR61 TRDN FAN1 RP11-305E17.4 CALR3 POLR1B TMEM95 AC073063.10 CFAP57 KRT8P12 PPP4R3B CH17-53B9.4 DIS3L2P1 OR10J6P RPS26P52 HMBS IFITM9P FIRRM ZNF770 ZSCAN9 RP11-697E2.6
DDX20 AL358852.1 ORC5 NENFP1 SP7 AXDND1 LL0XNC01-39B3.1 HSD17B8 HMGB3P22 RP11-109L13.5 SLC6A2 MKS1 RP11-745A24.3 RP5-1028K7.3 AQP2 MTMR7 RANBP6 DDX28 LARS1 PACRGL TSNAX-DISC1 ZNF300 GFPT1 ZNF689 CT83
TRNT1 ZNF507 ZSCAN12 PDIK1L WDR5B MBLAC2 GNL3 VIPAS39 RP11-564D11.3 ETAA1 PTCD2 DPH5 CDC7 ABCA17P RP1-39G22.4 ZBED5 AC008746.5 HIGD2B GLT8D1 GTF3C3 CRIPTOP7 TMT1AP1 CCDC43 METTL3 AL022578.1
CEP57 NADK2 RP11-210N13.1 LLNLR-271C9.1 HLTF UBA5 GGNBP1 LL0XNC01-138C3.2 RP11-407P18.1 RP11-548K12.4 AC020915.2 RP11-548K12.6 IARS1 TOE1 SSR1P2 TIGD6 TOM1L1 RPL7P42 ALG10B AIFM3 SPATA31H1 TOB2P1 TMEM69 SLC2A3P4 COG2
RFC5 MOAP1 CEP120 PJVK CHRDL2 BBS10 DOCK3 ZNF79 ZSCAN29 CYREN PRMT3 DYNAP SLC10A5 TSGA10IP TRIT1 LOXL3 WDR75 OR8B9P NIT1 FBXO4 EXO1 RP11-864G5.7 NFXL1 ALG2 TTLL13
ANAPC7 DNAJC30 FASTKD3 PRKAG1 ZBTB35 MIP ZKSCAN8 POGK ZNF202 IL17RB ZXDA NUP107 CCT6A3P LETMD1 H2BC1 AGGF1 GMPR2 SCO1 RP11-895M11.2 ZAR1L ZNF263 PKDREJ PRR3 ERI2 VPS45
TXNRD3 ZKSCAN5 GRPEL2 MRPS30 NEMP2 H4C10P MTX3 HARS2 KCNJ12 KLHL11 RP11-434D2.9 BAG5 UTP15 RTN4IP1 MTND3P23 CHML SACK1C FIGNL1 AC064850.4 WDR38 PCP2 C1GALT1C1L MSL3B VCPIP1 WDR53
FBXO9 TREHP1 SLC35G6 FAM86MP ZFP62 SLC25A36 AC004980.7 DCAF13P3 LIPT2 TCERG1 RIBC1 RUMY2 PAN2 ATMIN RP11-835E18.4 STPG2 ADGRF3 UPF3A TSR1 ZFAND1 C10orf55 RECQL5 CYCSP2 PURB UBE2V2P3
EXOC8 RP11-200A13.3 UQCRBP3 RNF151 GTF3C4 TDRD3 NEU3 BRCA1 RP11-863K10.4 SLC35G1 STX16-NPEPL1 ZNF621 CTPS2 RP11-366M4.11 TIMM8A PMS2CL H2AC1 RBM12B ZBED6 AC090958.1 PMS2P3 FAM76B DOC2GP SENP6 RBAK
